trans-2-enoyl-CoA reductase (NADH) activity
Pseudomonas aeruginosa PAO1, Gene Ontology annotations

Catalysis of the reaction: acyl-CoA + NAD+ = trans-didehydroacyl-CoA + NADH.

Identifier: GO:0050343
Parent terms: is a oxidoreductase activity, acting on the CH-CH group of donors, NAD or NADP as acceptor
Aspect: molecular function
Evidence codes: IBA biological aspect of ancestor; IDA direct assay; IEA electronic annotation

Genes annotated directly (1):
- PA2950 (reductase): enables, IDA PMID:19933806; IEA; IBA
